Gene set: RANBP9
Species: Homo sapiens
Database: Enrichr library huMAP
Set type: proteins that physically interact with the named protein or belong to its complex
Resource: http://proteincomplexes.org/

Genes (9):
- ARMC8 (armadillo repeat containing 8)
- GID4 (GID complex subunit 4 homolog)
- GID8 (GID complex subunit 8 homolog)
- MAEA (macrophage erythroblast attacher, E3 ubiquitin ligase)
- MKLN1 (muskelin 1)
- RANBP10 (RAN binding protein 10)
- RMND5A (required for meiotic nuclear division 5 homolog A)
- WDR26 (WD repeat domain 26)
- YPEL5 (yippee like 5)
